DUSP22 (Homo sapiens): relations recorded in MSigDB transcription factor motif sets

DUSP22 has its expression controlled by EBF2; ELF1; JUN; PTF1A.